Grn-Related Frontotemporal Dementia
Homo sapiens, Harmonizome dataset DisGeNET Gene-Disease Associations

Link: https://www.disgenet.org/browser/0/1/0/C3811918
Set type: disease
Association: gene-disease associations curated from genetic association studies
Measurement: genetic association by data aggregation from genome-wide association and other genetic association studies

Genes (105):
- CHMP2B (charged multivesicular body protein 2B)
- VCP (valosin containing protein)
- MSMB (microseminoprotein beta)
- VEGFA (vascular endothelial growth factor A)
- APOE (apolipoprotein E)
- LRRK2 (leucine rich repeat kinase 2)
- TREM2 (triggering receptor expressed on myeloid cells 2)
- FOXP2 (forkhead box P2)
- SNCB (synuclein beta)
- ARHGEF2 (Rho/Rac guanine nucleotide exchange factor 2)
- SQSTM1 (sequestosome 1)
- ZNF629 (zinc finger protein 629)
- GGTLC3 (gamma-glutamyltransferase light chain family member 3)
- BAG1 (BAG cochaperone 1)
- SLC2A4RG (SLC2A4 regulator)
- PSPN (persephin)
- APP (amyloid beta precursor protein)
- CST3 (cystatin C)
- PSEN2 (presenilin 2)
- IGFALS (insulin like growth factor binding protein acid labile subunit)
- GGT1 (gamma-glutamyltransferase 1)
- REG1A (regenerating family member 1 alpha)
- PNO1 (partner of NOB1 homolog)
- TMEM106B (transmembrane protein 106B)
- CSF2 (colony stimulating factor 2)
- UBE2V1 (ubiquitin conjugating enzyme E2 V1)
- PDK1 (pyruvate dehydrogenase kinase 1)
- INA (internexin neuronal intermediate filament protein alpha)
- SEPTIN11 (septin 11)
- DISC1 (DISC1 scaffold protein)
- UBAP1 (ubiquitin associated protein 1)
- CCL2 (C-C motif chemokine ligand 2)
- ADM (adrenomedullin)
- MATR3 (matrin 3)
- SRRM2 (serine/arginine repetitive matrix 2)
- PHB1 (prohibitin 1)
- SNCG (synuclein gamma)
- CCL8 (C-C motif chemokine ligand 8)
- TBK1 (TANK binding kinase 1)
- HNRNPA1 (heterogeneous nuclear ribonucleoprotein A1)
- HNRNPA3 (heterogeneous nuclear ribonucleoprotein A3)
- FUS (FUS DNA/RNA binding protein)
- DCTN4 (dynactin subunit 4)
- PFN1 (profilin 1)
- PPA1 (inorganic pyrophosphatase 1)
- NEFL (neurofilament light chain)
- STXBP3 (syntaxin binding protein 3)
- ATXN2 (ataxin 2)
- RETN (resistin)
- KHDRBS1 (KH RNA binding domain containing, signal transduction associated 1)
- ZNF763 (zinc finger protein 763)
- BDNF (brain derived neurotrophic factor)
- EWSR1 (EWS RNA binding protein 1)
- SIGMAR1 (sigma receptor chaperone 1)
- CDC42 (cell division cycle 42)
- CTCF (CCCTC-binding factor)
- CDC7 (cell division cycle 7)
- ATG4B (autophagy related 4B cysteine peptidase)
- DCUN1D1 (defective in cullin neddylation 1 domain containing 1)
- AKR1C4 (aldo-keto reductase family 1 member C4)
- FNDC3A (fibronectin type III domain containing 3A)
- PRNP (prion protein (Kanno blood group))
- SLPI (secretory leukocyte peptidase inhibitor)
- PTBP1 (polypyrimidine tract binding protein 1)
- GTF2H1 (general transcription factor IIH subunit 1)
- NOS3 (nitric oxide synthase 3)
- GRN (granulin precursor)
- CSE1L (chromosome segregation 1 like)
- G3BP1 (G3BP stress granule assembly factor 1)
- PIN1 (peptidylprolyl cis/trans isomerase, NIMA-interacting 1)
- NUP62 (nucleoporin 62)
- RBMS3 (RNA binding motif single stranded interacting protein 3)
- RREB1 (ras responsive element binding protein 1)
- TAF15 (TATA-box binding protein associated factor 15)
- PCBP2 (poly(rC) binding protein 2)
- RIDA (reactive intermediate imine deaminase A)
- RUNX1T1 (RUNX1 partner transcriptional co-repressor 1)
- RBM45 (RNA binding motif protein 45)
- VSNL1 (visinin like 1)
- RRM2 (ribonucleotide reductase regulatory subunit M2)
- HCRT (hypocretin neuropeptide precursor)
- ZNF436 (zinc finger protein 436)
- BPIFA2 (BPI fold containing family A member 2)
- TARDBP (TAR DNA binding protein)
- OPTN (optineurin)
- ZNF569 (zinc finger protein 569)
- SLC6A3 (solute carrier family 6 member 3)
- LSM2 (LSM2 homolog, U6 small nuclear RNA and mRNA degradation associated)
- PEDS1 (plasmanylethanolamine desaturase 1)
- LAMC2 (laminin subunit gamma 2)
- PSPH (phosphoserine phosphatase)
- C9orf72 (C9orf72-SMCR8 complex subunit)
- UBQLN2 (ubiquilin 2)
- MAPT (microtubule associated protein tau)
- MAK16 (MAK16 homolog)
- PSAP (prosaposin)
- SOD1 (superoxide dismutase 1)
- RBM8A (RNA binding motif protein 8A)
- PEDS1-UBE2V1 (PEDS1-UBE2V1 readthrough)
- ZNF253 (zinc finger protein 253)
- SNCA (synuclein alpha)
- KIF24 (kinesin family member 24)
- MAP2K4 (mitogen-activated protein kinase kinase 4)
- PSEN1 (presenilin 1)
- PRMT8 (protein arginine methyltransferase 8)
